MED22
Homo sapiens, Enrichr library huMAP

Set type: proteins that physically interact with the named protein or belong to its complex
Resource: http://proteincomplexes.org/

Genes (12):
- CDK19 (cyclin dependent kinase 19)
- MED12L (mediator complex subunit 12L)
- MED13 (mediator complex subunit 13)
- MED14 (mediator complex subunit 14)
- MED17 (mediator complex subunit 17)
- MED20 (mediator complex subunit 20)
- MED23 (mediator complex subunit 23)
- MED25 (mediator complex subunit 25)
- MED26 (mediator complex subunit 26)
- MED27 (mediator complex subunit 27)
- MED29 (mediator complex subunit 29)
- MED6 (mediator complex subunit 6)
